# deubiquitinase activity

Organism: Caenorhabditis elegans
Source: Gene Ontology annotations
Aspect: molecular function
Evidence codes: IBA biological aspect of ancestor; IDA direct assay; IEA electronic annotation

An isopeptidase activity that cleaves ubiquitin from a target protein to which it is conjugated.

Genes annotated directly (5):
- F36D4.5 (Desumoylating isopeptidase 1 homolog): enables, IBA
- ubh-1 (Ubiquitin carboxyl-terminal hydrolase): enables, IDA PMID:32371398
- ubh-2 (Ubiquitin carboxyl-terminal hydrolase): enables, IDA PMID:32371398
- ubh-3 (Ubiquitin carboxyl-terminal hydrolase): enables, IDA PMID:32371398
- usp-46 (Ubiquitin carboxyl-terminal hydrolase 46): enables, IEA

Further genes annotated to more specific terms (37):
F35B3.3, usp-33, cyk-3, math-33, usp-14, otub-2, T05H10.1, F59E12.6, usp-5, usp-4, atx-3, usp-50, usp-3, F37A4.5, Y67D2.2, duo-1, duo-3, C04E6.5, cyld-1, rpn-11, C34F6.9, T22F3.2, ubh-4, otub-3, Y55F3AM.9,
josd-1, eif-3.H, T24B8.7, csn-5, otub-1, usp28, usp-39, usp-48, otub-4, eif-3.F, F07A11.4, H12I13.1

Identifier: GO:0101005
Synonyms: ubiquitinyl hydrolase activity
Parent terms: is a ubiquitin-like protein peptidase activity
Child terms with annotated genes: cysteine-type deubiquitinase activity (36); K63-linked deubiquitinase activity (2); metal-dependent deubiquitinase activity (5); histone deubiquitinase activity (1); K48-linked deubiquitinase activity (1)
